Compounds and their targets, Probes & Drugs
Organism: Homo sapiens
Each line gives the genes, then the name.

GCGR (antagonist; biochemical pActivity 6.45) -> BAY-27-9955
GCGR (antagonist; biochemical pActivity 7.3; cellular pActivity 6.82) -> hGCGR antagonist
GCGR (antagonist; biochemical pActivity 8.18; drug target) -> ADOMEGLIVANT
GCGR (antagonist; biochemical pActivity 8.4; drug target) -> MK-3577
GCGR (antagonist; biochemical pActivity 9.3) -> LGD-6972
GCGR (biochemical pActivity 5.76; cellular pActivity 7.04); GIPR (cellular pActivity 6.06) -> PD083115
GCGR (biochemical pActivity 5.88; cellular pActivity 7.04); GIPR (cellular pActivity 5.98) -> PD085389
GCGR (biochemical pActivity 5.98; cellular pActivity 7.16); GIPR (cellular pActivity 6.2) -> PD088664
GCGR (biochemical pActivity 6.07; cellular pActivity 7.18); GIPR (cellular pActivity 6.2) -> PD082185
GCGR (biochemical pActivity 6.07; cellular pActivity 7.18); GIPR (cellular pActivity 6.24) -> PD084234
GCGR (biochemical pActivity 6.14; cellular pActivity 7.2); GIPR (cellular pActivity 6.29) -> PD088669
GCGR (biochemical pActivity 7.52) -> PD175061
GCGR (biochemical pActivity 7.71) -> PD175060
GCGR (biochemical pActivity 7.76; cellular pActivity 7.72) -> PD175059
GCGR (biochemical pActivity 7.85) -> des-His1-[Glu9]-Glucagon (1-29) amide
GCGR (cellular pActivity 6.14); GLP1R (cellular pActivity 6.85) -> PD085823
GCGR (cellular pActivity 6.16) -> PMID25828189-Compound-22
GCGR (cellular pActivity 6.36) -> BI-32169
GCGR (cellular pActivity 6.54) -> Spiroimidazolone derivative 4
GCGR (cellular pActivity 6.68) -> Spiroimidazolone derivative 3
GCGR (cellular pActivity 7.19) -> Glucagon receptor antagonists-4
GCGR (cellular pActivity 7.21) -> Spiroimidazolone derivative 6
GCGR (cellular pActivity 7.66) -> Spiroimidazolone derivative 7
GCGR (cellular pActivity 7.75) -> Des-His1[Glu9]glucagon-NH2
GCGR (cellular pActivity 7.82) -> Heterocycle-containing compound 5
GCGR (partial agonist; biochemical pActivity 4.0) -> glucagon-(1-6)
GCK (activator, modulator; biochemical pActivity 6.72; cellular pActivity 5.84; drug target) -> PF-04937319
GCK (activator; biochemical pActivity 7.05; cellular pActivity 5.94; drug target) -> PF-04991532
GCK (activator; biochemical pActivity 7.24; drug target) -> AZD-1656
GCK (activator; biochemical pActivity 8.27; drug target) -> MK-0941 free base
GCK (activator; drug target) -> Dorzagliatin
GCK (activator; drug target); CHEK1 (inhibitor) -> LY-2608204
GCK (biochemical pActivity 4.57) -> RO 28-0450
GCK (biochemical pActivity 5.41) -> WAY-621924
GCK (biochemical pActivity 6.22) -> PD004730
GCK (biochemical pActivity 6.3) -> Ro 28-1675
GCK (biochemical pActivity 6.38) -> PD005312
GCK (biochemical pActivity 6.6) -> PD005311
GCK (biochemical pActivity 6.73) -> PD127998
GCK (biochemical pActivity 6.77) -> PD201985
